Set: TG(20:3(5Z,8Z,11Z)/15:0/20:3(5Z,8Z,11Z))
Species: Homo sapiens
Database: Harmonizome dataset HMDB Metabolites of Enzymes
Link: http://www.hmdb.ca/metabolites/HMDB50887
Set type: metabolite
Association: protein-metabolite associations by manual literature curation
Measurement: association by literature curation

Genes (34):
APOA1 APOA4 APOA5 APOB APOC3 APOE CD36 CEL CES1 CETP CPT1A CPT1B CPT2 DGAT1 DGAT2 LIPA LIPC LIPE LIPF LIPG LPL MGLL MOGAT1 MOGAT2 MOGAT3
MTTP P4HB PLB1 PNLIP PNLIPRP1 PNLIPRP2 PNPLA3 PNPLA4 SLC27A1
